# endochondral ossification

Organism: Homo sapiens
Source: Gene Ontology annotations
Aspect: biological process
Evidence codes: IBA biological aspect of ancestor; IEA electronic annotation; IMP mutant phenotype; ISS sequence or structural similarity; TAS traceable author statement

Replacement ossification wherein bone tissue replaces cartilage.

Genes annotated directly (8):
- COL13A1 (collagen type XIII alpha 1 chain): involved in, ISS
- FGFR3 (fibroblast growth factor receptor 3): involved in, TAS PMID:15748888
- INPPL1 (inositol polyphosphate phosphatase like 1): involved in, IMP PMID:23273569
- MEF2C (myocyte enhancer factor 2C): involved in, ISS
- MMP13 (matrix metallopeptidase 13): involved in, IEA
- NPR2 (natriuretic peptide receptor 2): involved in, IEA
- PHOSPHO1 (phosphoethanolamine/phosphocholine phosphatase 1): involved in, IBA
- SCX (scleraxis bHLH transcription factor): involved in, ISS

Genes annotated directly: involved in, ISS; IEA (4):
DLX5, BMP4, TMEM119, FOXC1

Identifier: GO:0001958
Parent terms: is a replacement ossification; part of endochondral bone morphogenesis
